# regulation of Cdc42 protein signal transduction

Organism: Xenopus laevis
Source: Gene Ontology annotations
Aspect: biological process
Evidence codes: ISS sequence or structural similarity

Any process that modulates the frequency, rate or extent of Cdc42 protein signal transduction.

Genes annotated directly (1):
- ralbp1.S (ralA binding protein 1 S homeolog): acts upstream of or within, ISS

Identifier: GO:0032489
Parent terms: is a regulation of Rho protein signal transduction
Regulates: regulates Cdc42 protein signal transduction
